Organism: Mus musculus
Source: TFLink, small-scale evidence

Targets (2):
- Dsg4 (desmoglein 4): inferred by curator [TRRUST]; PMID 29087512, 19683850
- Notch1 (notch 1): inferred by curator [TRRUST]; PMID 29087512, 19103190

Transcription factor: Foxn1 (forkhead box N1)
